Gene list: HCC1187
Species: Homo sapiens
Database: Harmonizome dataset Klijn et al., Nat. Biotechnol., 2015 Cell Line Gene Expression Profiles
Description: disease: primary ductal carcinoma (Cell Line Ontology, CLO_0003632)
Set type: cell line
Association: gene-cell line associations by differential expression of gene across cell lines
Measurement: gene expression by RNA-seq

High expression (1454):
EGR2, BTF3L4, RSPO1, ZBTB44, IL11RA, RRAGB, FOXC1, PATL1, HSF2BP, STAC2, RPP38, ETV7, ZNF543, TMEFF1, ZMYM4, MSANTD3-TMEFF1, PIK3R3, DAPK2, CIART, RAB41, ZBTB8A, PTPRA, UBQLN2, AMER1, SIX1,
NASP, GPBP1L1, NET1, ZNF443, HBP1, ETV6, ZNF713, ZNF805, FOXP4, MIR4641, ATL2, SMAD1, NBPF8, ZNF250, TAPBP, TRAPPC3, FAM120C, PRPF18, C11orf16, PGM1, RSBN1L, MT-ATP6, DNAJC9-AS1, ZNF433, IL27RA,
VANGL2, MAGOH, ZNF184, GRHL1, RBM17, LDAF1, VPS72, HDAC8, BUD13, ZBTB22, ATP5F1C, NBPF14, ANKRD36BP1, TEAD2, ZNF16, KLHL7, CNOT12, ZNF627, SLC1A1, GDI2, VPS45, APH1A, NTAN1, SP6, BPHL,
TTC9C, THOC1, ZNF649, IFNGR1, RTN3, HSPA14, FAM20B, TCEAL4, DGAT2, SUV39H2, POGZ, C6orf62, ZSCAN16, LYSMD1, C1GALT1, MAPK8, NBPF10, NR1H3, SLC15A2, RIOK1, HIVEP1, RPRD2, ZNF251, SLC6A16, CAMK2B,
PRXL2A, TCP10L, SLC39A14, GNL2, COP1, FNBP1L, AGO4, RNF146, TMCC1, USP33, PRUNE1, PTPN12, EGLN3, CAVIN4, ALG6, PEF1, ACSBG1, MARCKS, TMEM123, SNIP1, PRPF3, ICOSLG, ADO, EMID1, SYT12,
BRWD3, SCNM1, FREY1, NFIX, OPTN, HMGN4, HIP1, GJA9, HES1, ZNF610, KIN, STX17, BTN3A3, SMAD7, NECTIN4, ZMYND15, MORN3, ANP32E, SNX16, ABCB7, SIX4, CCDC7, C6orf52, PATJ, LOC100507564,
MTERF3, ZBED8L, ING1, PLEKHA4, GREP1, RIGI, MEX3C, TRIM22, MIR4657, C4orf36, GMEB1, CSRNP2, FKBPL, ZSCAN9, ZNF684, CYP1B1, ZNF669, TAB2, ADSS1, STOX1, LIN9, ZYG11B, ZNF625-ZNF20, NOTCH3, C11orf58,
TNFAIP8L2-SCNM1, KCNE2, ZNF430, MED17, ZCCHC2, USP6NL, PHF11, KCTD21, ZNF442, PLEKHO1, PURB, GTF2I, SVBP, ZNF490, SAMHD1, SMAD4, SRPK1, SEPHS1, NREP, PRO0611, PARP14, DHCR7, RBM8A, MX1, ZNF562,
ACTR6, FAM241B, SH3BP5, ZNF623, GALT, ZNF146, DCAF10, RPLP0P2, GOLPH3L, EFNA5, FAM149B1, KPNA6, POGK, ZNF254, SLC51A, DUSP16, PRRG4, CCDC77, KDM4A-AS1, FAM156A, UQCRH, PSMG2, TLDC2, BTBD18, DNAJB5,
LBH, PIK3C3, CCNB3, ZNF3, PTPRF, C21orf91, TRERF1, FBLN1, NRDC, CCDC146, BEND3P3, ANKH, ZBTB14, TSPAN18, CDK8, SCAI, ZNF264, RBM4B, ZNF253, SETDB1, ZNF823, TTC3, ACP2, ING4, KDM5B,
NDC80, CRHR1, GSEC, LRRCC1, EZH2, THRAP3, KRABD5, TAF11, PMS2P9, SUPV3L1, PDIA3P1, CMPK1, VPS26B, GAB2, ARL5B, ZNF124, PIP5K1A, NIPSNAP2, CD14, RBM34, ZBTB6, ZNF20, QSER1, ARID4B, RBM7,
DLD, PPP1CB, SCAF4, MT-ND5, IDI1, ZNF426, RALGDS, ISYNA1, CCDC15, MGST1, PBX2, RHBDL2, METTL4, ZNF333, RPS24, SPIDR, FDPS, SS18, ZNF252P, GINS1, CBX3, FMR1, PPP3CC, PARP12, MEX3A,
SATL1, GDAP2, PAN3, DLG3, LAP3, MLXIPL, RXRB, MYCL, ZRANB1, GABPB2, LAPTM4A, RAP2A, MAGT1, ARHGAP32, ZNF28, RBBP4, SAYSD1, RLIM, ZNF714, TMEM254, CKAP5, CDC42SE1, ELF2, TRIM5, CAGE1,
NFYA, TRIM38, MED19, ZNF93, C1orf174, LOC100289495, TMEM81, WAC-AS1, MISFA, ZNF675, MT-ATP8, MEAF6, BMPR1A, OCRL, ANKIB1, NKAPD1, ZMYM2, LOC100505991, ZNF410, EFNA4, IDI2-AS1, BKGD, MSMO1, PIAS2, ZNF358,
CRISPLD2, ZNF888, BEND7, NDUFAF5, PI4KB, LINC00630, PDK3, SNX27, GGPS1, CTNNBIP1, MGC16142, LSM2, PLXNA2, TRIM24, AGPAT3, SSBP3, GORAB, C1orf56, FADS2, TRIM78P, ROR1, LSM14A, ZFP36L1, UBE2D1, TTC13,
STAG2, SETMAR, ARHGEF9, NR3C1, LOC730098, ARL9, FBXO3, AKAP3, ZNF280D, IRX5, TBC1D22B, MED20, TPR, SIRAL1, KCTD21-AS1, RPRD1A, SCMH1, SNRNP48, BNIPL, INIP, TMEM183BP, RUSC1-AS1, MARCKSL1, MOB3B, HMGN5,
EEF1G, SYNC, OGA, ZNF461, INPP5B, ZNF833P, SMAD2, IRF1, TRIM26, ZNF383, PCNA, NBDY, SMO, ATP5F1A, TRIM69, ZNF567, BTBD6, UBE2D4, PPP3CB, C6orf89, MARK2, CIMAP2, MTCH1, ZNF419, ZNF32,
CALR, CHMP5, ZNF844, SYBU, TAP1, NLGN3, RALBP1, ILRUN, NUDT19, SLC5A6, NDUFS5, STAP2, FAM171A1, ZNF260, IFRD1, NDUFA9, HAUS3, ISOC1, RABGGTB, KATNA1, PLEKHG6, RARRES1, RNF214, POLB, PDCL,
PIWIL4, ASS1, ZNF613, ZNF420, INTS6, CXCL16, SVIL, FAM32A, AKAP8L, GP1BA, KLHL27, MRPL9, ARNT, SLC41A2, PSMB8-AS1, SMYD2, ZFP69, FLJ44635, CRABP2, ZNF836, PPP4R3A, KMT5B, LOC100130856, TMEM60, PERP,
THAP12, TTC39C, AGO3, ZNF14, N4BP2L2, UBE2L6, RASL11B, CARINH, ZNF791, PDS5B, LRRC42, LRP8, LOC100653137, HILPDA, DRC9, RNF19A, ADPRS, YAE1, KLHDC10, HAUS1, KIFAP3, SUPT20H, CSNK2A3, USF1, FOXK1,
TMEM79, MYLIP, CLP1, MPZL1, PRG4, NBPF12, BTN3A1, FDFT1, PHF21A, ZNF557, DOCK7, TCF7L1, JAK2, KHDRBS1, RABGAP1, ZNF91, ANKRD16, SPTY2D1, RBMX, COPG2, TOPORS, ZNF738, KATNAL2, TNFSF13B, ZNF397,
ERVK3-1, YES1, NUDT5, DIAPH2, CDH23, RPS18, ZNF44, CDCA8, ZNF816, ZBED8, LGALS9, RPS8, NXT1, ARL6IP1, NMNAT1, RBBP6, UPF2, MAGOHB, AKR1A1, API5, TCEAL9, TP53I11, ATRX, PTBP2, C7orf25,
NPR3, MFAP2, PDCD5, HYLS1, ZNF138, CACNA1I, ZBTB34, ERCC5, ZNF708, ZBTB5, IL17RD, LARP4B, ZNF565, ESPN, ALDH8A1, ZBTB10, TAF8, ACSM3, RCOR3, ZNF117, ZNF431, CSF1R, PUS3, ZNF8, ESCO1,
ATMIN, EIF2AK2, MPIG6B, CUL1, ZMYND11, SPACDR, GPR146, ANKRD27, TLE1, YPEL2, FOXO4, SIAH1, FAM220A, FGD6, HPF1, ATF7, PAPSS1, ZNF133, ZNF460, MRPS15, WAC, MAPK14, BOC, USP42, ZNF320,
GEMIN2, HTATSF1, VPS16, TAF1B, ARL14EP, GPC2, PARD6G, ZNF137P, LZTS3, C1orf50, NUF2, TET1, GRIP1, MACROH2A2, YAP1, ZNF436, LOC100506314, ZNF618, KMT2E, VPS50, SLC35B3, PPP2R5A, ALDH3B2, ELAC1, DYRK1A,
VIPAS39, LAMP3, NHSL3, AKIRIN1, FAM185A, E2F3, RNF5P1, LOC401127, PSMA1, CDKN1B, DEDD, WTIP, FBXL5, ILF2, UNC5B, VASH1, ZNF286A, PLEKHA8, SNORD15A, MIR4680, DRC2, ARL8A, MRE11, MRPS21, CDK13,
PSMB4, ZC3H12B, SLC6A9, SFPQ, GNRHR2, C1orf198, ZNF354A, SPSB1, PARS2, TRA2A, ZNF362, PPIG, ZNF687, SNRNP40, RLF, RALA, SFT2D2, FBH1, NID2, TDRD7, DENND4C, SCARNA17, USP54, PPIL4, MIER1,
RRAGC, LOC100093631, ZNF701, ZNF202, ZZZ3, PACC1, GMDS, TUT4, RHNO1, ZSCAN30, CD82, HARBI1, BRD10, HLA-B, CWC15, UBE2R2, CATSPERG, COPB1, TPT1, TMEM254-AS1, MIR4639, FAM193A, ZNF721, MCPH1, NEURL1B,
ABHD16A, NEDD9, SRPK2, PLAA, ZNF670, RPS4X, NKAIN1, RNF130, LINC00852, HINFP, CCDC28B, RHOT1, YWHAEP1, VCF2, HECW2, ZNF607, LOC100507577, ANAPC16, NOTCH2NLA, RAB14, USP47, VAPA, VASH2, SDHD, LOC100652999,
BAHCC1, SRSF3, LRRC40, POLD3, ANKRD10, ZNF273, EMILIN2, EIF4EBP2, PAK1IP1, MTND2P28, MTIF3, OAS2, EEF1AKMT1, RPS15AP10, APOOL, MTF1, HMGB3, NT5C3A, GPHRA, SNRPD1, PLEKHG4B, UBE2A, MCL1, NR1D2, ZCCHC17,
IGBP1, USP31, EMP2, RAVER2, COA8, NUCKS1, SDHAF2, RNU2-2, RNU2-1, ARK2N, ZP3, IL17RC, NODAL, LAMB2P1, CNIH4, CNOT7, NAV2, ZSCAN21, STEEP1, ANKRD12, PTPN2, KDM4A, GOLGA4, USP28, BAZ1B,
DNAJC9, LINC00324, RANBP9, NXT2, SRP9, ZBTB33, MEIG1, KBTBD2, SSR1, NFIL3, TMEM183A, WHR1, AP3M1, STK35, NSMCE3, MPHOSPH8, MSI1, ZNF280C, LINC00663, POLR2J4, KCNMB4, KIF2C, ZNF304, BIRC2, TEX30,
MDK, SLC22A20P, ZNF493, ZNF554, UCP3, CCZ1B, ZNF845, STARD4-AS1, RNF122, KBTBD4, C21orf91-OT1, PTOV1-AS1, PPP4R1, ZNF35, SEM1, SKA1, SPOCK2, CEP78, NAPG, AFG3L2, ZNF7, DDAH2, DHTKD1, NSUN4, PILRA,
CYP4V2, ERRFI1, ZKSCAN3, EIF2B3, LOC284837, EFCAB7, NIPSNAP3A, DIP2C, DNAH10, ZNF350, TIGD1, CASP2, BLTP3A, TSPAN6, INTS9, RAB12, EXOC2, ROCK1, ADGRA3, ZNF638, ERG28, NONO, POLR3F, STIL, BTN3A2,
VKORC1L1, YIPF1, ZNF121, KIF18A, PLIN4, BIVM-ERCC5, TMEM39B, PLEKHF2, TYMP, CNTF, TP53, N4BP2L1, SLC35A1, LIN7C, EPS15, ACBD7, RBM48, MIR3605, TPP2, VHL, ZNF510, DYM, EFNA2, KCTD1, DHCR24,
USP1, TRIT1, NRBF2, PRICKLE1, ZNF12, EIF2AK1, GAL3ST4, CEACAM19, UBE2Q1, IFIH1, AP4M1, PPP1R3B, CASP6, DCLRE1C, TESK2, SYT7, GPALPP1, DCUN1D5, TTC3P1, PPP4R2, PDCD4, NFIB, LOC100507283, NUDT3, CUL4A,
HESX1, BRD3, MIA2, HLA-C, KLF11, NDUFA5, ZXDB, RBBP5, WNT4, CRCP, HDAC2, AFAP1L2, TAS2R20, SAMD9L, RB1CC1, HAPLN3, TP53BP2, HLA-F, LURAP1L, EPC1, PEX11B, ZNF766, ARRB1, MIB1, MTRF1,
POLI, RNF11, INTS8, ZNF30, ZNF765, WDR70, SGPL1, KIAA1217, HMGCR, ATP5MF, PPIF, DCAF4, CNIH2, DLG5-AS1, SLC45A4, ANXA7, EBF4, METTL9, IFIT5, WASH7P, R3HDM2, RPS25, THAP9-AS1, MTPAP, LONRF1,
FAM53B, YME1L1, FAM117B, ATP5MG, NOXO1, TNC, FAM120A2P, RPSA2, SGK3, ZDHHC20, ZNF92, USP18, ZDHHC13, TTC32, BPNT1, CLSTN3, PGD, TXNDC16, CASP4, ERMAP, ZMIZ1, NIPAL2, UQCRHL, PHF2, NPIPA5,
CYP51A1, PPIH, AIF1L, CALD1, TARS2, ATP11C, SSR4P1, C1orf21, ZFAT-AS1, TRAF6, CSNK2A1, METTL18, CEP89, ALDH9A1, PACS2, IL15RA, ZFYVE9, BAG4, KDM5A, PPP2R2A, SNORD38B, PIGC, TRIP11, AHCTF1, TADA1,
GATAD2B, IRF9, PTBP3, YBX3P1, ZNF439, CD47, IER2, BUD31, MMACHC, STX17-AS1, SMIM19, BYSL, TIGD3, ZMPSTE24, ATAD3C, ELAVL1, SPIN1, BTG1, RPS10-NUDT3, C8orf44-SGK3, SAP30L, CIRSR, ZBTB9, ZNF271P, CD160,
SLC60A1, SAR1A, PHF14, FANCE, SLC35E1, RUMY2, LOC389831, SLC9A6, HNRNPCL1, GRB10, ZNF761, ZMYM6, ZNF480, YIPF6, RELB, KCTD13, C1R, LOC649330, LTBP2, GTF2E2, NKRF, FLRT1, FAT2, SDHAF4, LIPT1,
FLAD1, CHKA, MKRN1, CASZ1, AGO1, DCAF12, CLDN4, ACSS2, TCEAL1, TMTC4, RSU1, TRAPPC8, KRIT1, MRAS, PRH1, RUNDC3B, CGNL1, ZMYM1, C1RL, TMOD4, ATP5MF-PTCD1, C18ORF21, KIF1B, PEX13, ZNF813,
MRS2, JMJD1C, C1S, NVL, MORF4L2, ZC3H14, ZNF468, RSF1, ZBTB43, UFC1, MT-TR, NRARP, PDXDC1, CDC42EP4, COG5, LINC01588, TET2, C2CD2, ERMP1, MAK, ANKRD26, SCP2, RMI1, DCTN6, CTNND1,
ASAH2B, LOC646999, CDK11A, ZNF800, TSGA13, PRKCE, SKP1P2, NUP160, CSTF3, POMZP3, GTPBP4, PARG, AS3MT, TMEM150C, TIMM10B, THAP2, CISH, HECA, CAMK1D, RNF24, VGLL4, ZBTB21, CERS2, ZNF808, CEBPG,
LOC642236, SMCO4, SRSF11, CEBPB, ACOT13, FAAHP1, CCDC88C, LYG1, WIPI2, UPF3A, PMS2CL, NOTCH1, IQCN, UBAC2, GPBP1, ZNF425, ZNF596, RHOV, RNFT1, IFITM3, SBK1, ZNF564, SNORD119, SLFNL1-AS1, HMGXB4,
SNAP47, LPAR2, ZNF189, ZSCAN2, CKAP2, HADH, YPEL1, RNF169, RAB6A, NSDHL, CWF19L2, TSPAN14, ZNF611, CRACR2B, CNTLN, SMG1P2, TNFSF10, RPL22, CAAP1, SMCHD1, KLHL24, ZNF107, SPNS2, SETD2, MGC27345,
URI1, ZNF566, MCUR1, ELL3, ACAA2, PRPF38A, MYL12B, LOC100128416, GTF2H4, RCL1, SEC61A2, ZC3HAV1, MCM9, TMEM248, PSPN, NKD1, EMILIN3, PLA2G4C, OLFM2, HDIP1, ZNF416, GNRH2, TOR1AIP2, MBD2, JCAD,
ARMH4, FASTKD5, TMX2-CTNND1, ZNF24, LOC100506730, OAS1, IFITM10, NOL4L, DESI2, OSER1-DT, ANKHD1, POFUT3, CCNJ, THOC2, NDUFS3, RNF115, SLC35D4, CCDC122, POR, KDM1B, ZNF658, RNF220, PSME2, LOC100287290, PDXK,
RN7SK, RP9, OLMALINC, RNF41, VANGL1, DHRS12, ZFAND2A, RIPK2, CDC123, MTRFR, BRK1, ZMIZ2, KLB, CPT2, CEP192, PARP9, ZNF274, ZBTB12, TIFA, NUMB, UBA2, COA6, NUP133, LOC100506071, BEND3,
ZFP91, SEMA6C, ATL1, ZMYM5, CLNS1A, LDLRAD4, BCL9, MELK, CCT6B, SMIM26, HCP5, SCAF8, FAM76B, ZNF695, NAA16, RBM41, ZNF384, B3GALNT2, CCDC186, TAPBPL, STK38, E2F5, DNAJA1, COG6, CA14,
NUP153, ZNF432, MIR3917, EFNA1, CDYL, RCOR1, PROSER1, ZBTB1, ARHGAP44, ASB13, MCEE, DDX6, MT-ND4L, SLC25A23, PADI2, SLC25A5, UTP11, MALAT1, ACBD3, USF3, GGCT, ARHGEF7, ZNF195, INTS7, HMGN1,
TMEM165, SPIN4, ZNF398, LRRC37B, FERRY3, ZNF329, ADAR, ZNF680, MT-ND6, RABIF, POLR2G, TLR6, DPY19L1P1, SUSD2, TM9SF2, ANKRD49, CRNKL1, SEPTIN3, MPHOSPH10, DNA2, CZIB, PALB2, COMMD3, GHRLOS, TRIM13,
CARD9, RNF144A, TSEN15, WEE1, CCAR1, WNK2, RCOR2, ARL4A, LOC100129148, ISG15, GRHL3, SCYL3, PIPSL, ARRDC3, CTSK, HNRNPK, CYP3A5, ZNF322, PCID2, KLHL9, CDC37L1, PEX5, STMN1, CCDC126, BANF1,
DTX3L, ZNF812P, GHRL, TSG101, RMC1, TOP6BL, USF2, PIK3C2A, LOC100287329, PAFAH1B2, UBN2, DSP, AGER, PPFIBP2, TOP2B, MIR4728, LRTM3, RNF5, MPC1, TIMM23, STK40, ZNF561, LOC100507424, TPD52L1, CBLL1,
ARFIP2, LOC285819, ABRACL, GTF2IRD1P1, CHCHD3, MYL12A, GOLGA5, EIF1AD, TDP2, GRAMD1C, NANP, CORT, ZNF875, LRRFIP2, EXOC8, MGAT4A, ZNF608, SPRTN, PET100, SAXO4, MAN2B1, PSMD4, TNFRSF25, NDUFAF6, RAP2C,
GNPAT, BST2, APLF, ANKHD1-EIF4EBP3, NSD2, CYP2R1, ZC3H11A, ZNF525, ACKR2, CCDC91, RUMY4, ETV3, PSME1, CFB, EFL1, FOXO3, HP1BP3, RARG, WASL, CACNB3, RNF19B, SEPTIN8, UTP14C, ITGB3BP, SNX32,
CCNG2, YARS1, NXF1, BPGM, BORCS7-ASMT, ZNF140, PLEKHF1, EXOSC8, SLC15A3, SLC35E2A, RBMX2, COX6B1, DTX4, CBY1, PARP8, ZKSCAN4, XRN2, BGLAP, TFAP2E, SUCLA2, SEMA4A, ZNF385C, GJA9-MYCBP, TRIM45, BOD1L1,
ZNF234, GKAP1, DDX11-AS1, MYD88

Low expression (172):
TMEM205, MYO9A, WDR89, PPP2R5E, MSI2, SWSAP1, FLOT1, FAM91A1, TIPARP-AS1, EID2B, SPATA24, TIGAR, KANK2, RBM19, TEX9, MALINC1, PRCP, LOC730081, ABHD16B, B4GALT7, FBXL20, DOCK6, NDUFAF3, EML6, OGFOD3,
TTC31, ATG4B, PTRH1, MAP2K1, CNIH1, SNAPC5, ACAT1, FAM86JP, RELL2, SFI1, JOSD2, PPM1N, FAM86EP, ATIC, ADCY9, TSLIG3C, BMS1P20, EFHC1, DPP9, DNAAF19, NDUFAF8, RFX2, PCBP1, PPP1R9B, NDUFB9,
CCDC137, STX16-NPEPL1, PORCN, DPP9-AS1, WASHC5, RPTOR, ARFRP1, CCS, OGFOD2, FLYWCH2, EMILIN1, SRP54-AS1, LOC100505771, RTEL1, TRAPPC1, RAPGEF3, BCKDK, CHMP6, PLPPR2, ODAD4, WDR77, MIR1204, ACBD4, UNC119B, FLYWCH1,
EML2-AS1, MFSD11, RTEL1-TNFRSF6B, LOC730101, SEZ6L2, OAZ1, AKR7A2, UCHL3, SGPP1, UBL7-DT, QTGAL, IFI27L2, GLYCTK, KCTD17, TRMT13, FCHSD1, RAB3D, STK10, AMDHD2, LOC100507306, INO80B, HEXIM2, CELF5, SETD9, CPD,
C1QTNF6, ODAD3, NIPA1, ANTKMT, FUT8-AS1, SLC35A3, IGF1R, ANKRD42, ARID3A, LINC00910, PRPF6, MIAT, ASL, ZBTB11-AS1, TBL3, SARS1, ALG1L1P, DCTN1-AS1, BAP1, DISP1, MIR762, KTN1-AS1, ARMC5, DHX37, ABCC4,
G6PC3, PPCDC, FAHD2A, ZGPAT, CEP290, CKLF, RTCA, CTNNAL1, MIR4315-2, NLE1, C12orf43, GNB5, ANKRD39, AMPD2, UBL7, POLR2E, UBAP1L, CPLANE2, CKLF-CMTM1, PHOSPHO2, TRAM2, SAMD15, ARHGDIA, POC1B-GALNT4, GCN1,
RNF126, DELE1, CHD5, RASGRP4, DCTD, TRAM2-AS1, MRPL53, CMTM1, BOLA3, DHRS4, WDR73, ACOT8, DPF1, OGG1, STN1, NFE2L1, ETS2, ALG1, STX16, RHOBTB2, MAP1S, GLB1L
